Organism: Macaca mulatta
Source: Gene Ontology annotations
Aspect: biological process
Further genes annotated only to more specific terms: 351
Evidence codes: IBA biological aspect of ancestor; IEA electronic annotation

Genes annotated directly (3):
- MYO6 (myosin VI): involved in, IEA
- POFUT2 (protein O-fucosyltransferase 2): involved in, IEA
- TNF (tumor necrosis factor): involved in, IEA

Genes annotated directly: involved in, IBA (4):
ICA1 ICA1L PTPRN PTPRN2

GO term: regulation of secretion
Any process that modulates the frequency, rate or extent of the controlled release of a substance from a cell or a tissue.
Identifier: GO:0051046
Parent terms: is a regulation of transport
Regulates: regulates secretion
Child terms with annotated genes: regulation of peptide secretion (99); regulation of icosanoid secretion (6); regulation of excretion (3); regulation of saliva secretion (4); positive regulation of secretion (162); negative regulation of secretion (86); regulation of gastric acid secretion (5); regulation of mucus secretion (2); regulation of pancreatic juice secretion (4); regulation of bile acid secretion (3); regulation of lactation (2); regulation of secretion by cell (324)
